InterPro Predicted Protein Domain Annotations
Organism: Homo sapiens
Source: Harmonizome
Protein domains predicted for gene products based on sequence similarity to known domain signatures

NUMB, NUMBL (NUMB domain)
ERICH4 (Protein of unknown function DUF4530)
C22orf31 (Protein of unknown function DUF4662)
PROX1, PROX2 (Homeo-prospero domain)
BRD2, BRD3, BRD4, BRDT (NET domain)
HPX (Hemopexin, chordata)
TPI1 (Triosephosphate isomerase)
MAK16 (Mak16 protein)
MMP8 (Neutrophil collagenase)
CHD3, CHD4, CHD5 (Domain of unknown function DUF1086)
P2RY8 (P2Y purinoceptor 8)
VPS18 (Pep3/Vps18/deep orange)
BKGD (Domain of unknown function DUF1907)
SELENOK (Selenoprotein SelK/SelG)
RMP64 (Domain of unknown function DUF4477)
DPEP1 (Dipeptidase 1)
FSCN1, FSCN2, FSCN3 (Fascin)
SMS, SRM (Spermidine/spermine synthases)
AMMECR1, AMMECR1L (AMMECR1, N-terminal)
CA4 (Carbonic anhydrase, CA4)
ERICH2 (Glutamate-rich protein 2)
GOLGB1 (Golgin subfamily B member 1)
NTF4 (Neurotrophin-4)
PROK1, PROK2 (Prokineticin)
LAP3 (Peptidase M17, leucyl aminopeptidase, N-terminal)
CCDC181 (Uncharacterised protein C1orf114)
PFN1, PFN2, PFN3 (Profilin1/2/3, vertebrate)
CEP83 (Centrosomal protein of 83kDa)
DPY19L1, DPY19L2, DPY19L3, DPY19L4 (Dpy-19/Dpy-19-like)
ILF2, ILF3, STRBP, ZFR, ZFR2 (DZF domain)
